TMEM70-related mitochondrial encephalo-cardio-myopathy
Homo sapiens, Orphanet rare diseases and associated genes

Mitochondrial encephalo-cardio-myopathy due to TMEM70 mutation is characterized by early neonatal onset of hypotonia, hypertrophic cardiomyopathy and apneic spells within hours after birth accompanied by lactic acidosis, hyperammonemia and 3-methylglutaconic aciduria.

Identifier: ORPHA:1194
Parent terms: is a Mitochondrial disorder due to a defect in assembly or maturation of the respiratory chain complexes; is a Neurometabolic disease; is a Rare syndromic intellectual disability without multiple congenital anomalies/dysmorphic syndrome

Associated genes (1):
- TMEM70 (transmembrane protein 70): disease-causing germline mutation(s), PMID:21147908
